KCTD6 (Homo sapiens): relations recorded in curated interaction databases

KCTD6 interacts with ACTN1 (IntAct/BioGRID) [PMID 25416956]; ACTN3 (BioGRID) [PMID 25416956]; ANK1 (BioGRID) [PMID 22573887]; ARMC8 (BioGRID) [PMID 33961781]; ATF1 (BioGRID) [PMID 28514442, 33961781]; BAG4 (IntAct/BioGRID) [PMID 32296183]; C8orf33 (IntAct/BioGRID) [PMID 25416956]; CDC23 (IntAct/BioGRID) [PMID 25416956, 32296183]; COPS5 (IntAct/BioGRID) [PMID 21145461]; CTNND1 (IntAct/BioGRID) [PMID 25416956, 32296183]; CTSE (IntAct/BioGRID) [PMID 28514442, 33961781]; CUL3 (IntAct/BioGRID) [PMID 21145461, 22573887, 25416956, 25974686, 26334369, 27152988 and 5 more]; DUSP13A (BioGRID) [PMID 27432908]; DUSP13B (BioGRID) [PMID 27432908]; EFTUD2 (BioGRID) [PMID 28515276]; EHHADH (IntAct/BioGRID) [PMID 25416956, 31515488, 33961781]; ERBB2 (IntAct/BioGRID) [PMID 31980649]; EZH2 (BioGRID) [PMID 27634302]; FAM124B (IntAct/BioGRID) [PMID 25416956]; FSD2 (BioGRID) [PMID 33961781]; FUS (IntAct/BioGRID) [PMID 28514442, 33961781]; GAGE2D (BioGRID) [PMID 33961781]; GAGE8 (BioGRID) [PMID 33961781]; GID4 (BioGRID) [PMID 33961781]; GID8 (BioGRID) [PMID 33961781].
KCTD6 interacts with GLMN (IntAct/BioGRID) [PMID 28514442, 33961781]; GOLGA8DP (IntAct) [PMID 25416956]; GOLGA8EP (BioGRID) [PMID 25416956]; GOLGA8F (IntAct/BioGRID) [PMID 25416956]; GOLGA8G (IntAct) [PMID 25416956]; GPS1 (BioGRID) [PMID 33961781]; GRB7 (IntAct/BioGRID) [PMID 25416956, 32296183]; GSDMD (IntAct/BioGRID) [PMID 25416956, 31515488, 32296183]; HECW2 (BioGRID) [PMID 24163370]; IFIT5 (IntAct/BioGRID) [PMID 28514442, 33961781]; ITFG1 (BioGRID) [PMID 25437307]; KCTD11 (IntAct/BioGRID) [PMID 21472142, 33961781]; KCTD21 (IntAct) [PMID 21472142]; LACTB (BioGRID) [PMID 33961781]; LNX1 (IntAct/BioGRID) [PMID 25416956, 29892012]; MAEA (BioGRID) [PMID 33961781]; MKLN1 (BioGRID) [PMID 33961781]; MOS (IntAct/BioGRID) [PMID 32296183]; NAA50 (BioGRID) [PMID 33961781]; NTAQ1 (IntAct/BioGRID) [PMID 32296183]; OBSCN (BioGRID) [PMID 22573887]; OTUB2 (BioGRID) [PMID 33961781]; PICK1 (IntAct/BioGRID) [PMID 32296183]; POLRMT (BioGRID) [PMID 33961781]; PPIG (IntAct/BioGRID) [PMID 25416956].
KCTD6 interacts with PPM1F (BioGRID) [PMID 33961781]; PRPF31 (IntAct/BioGRID) [PMID 25416956, 25910212, 31515488, 32296183]; PSMA1 (IntAct/BioGRID) [PMID 32296183]; PXDNL (BioGRID) [PMID 33961781]; RANBP10 (BioGRID) [PMID 33961781]; RANBP9 (BioGRID) [PMID 33961781]; RBM7 (BioGRID) [PMID 33961781]; REL (IntAct/BioGRID) [PMID 32296183]; RMND5A (BioGRID) [PMID 33961781]; RMND5B (BioGRID) [PMID 33961781]; SDCBP (IntAct/BioGRID) [PMID 25416956, 32296183]; SUZ12 (BioGRID) [PMID 27634302]; TBC1D2 (IntAct/BioGRID) [PMID 32296183]; TCEANC (IntAct/BioGRID) [PMID 32296183]; TEPSIN (IntAct/BioGRID) [PMID 32296183]; TIGD5 (BioGRID) [PMID 33961781]; TRIM25 (IntAct) [PMID 23853584]; TUBA8 (BioGRID) [PMID 25416956, 33961781]; UBE2M (IntAct/BioGRID) [PMID 28514442, 28581483, 33961781]; USP11 (IntAct/BioGRID) [PMID 19615732, 29293652]; USP21 (BioGRID) [PMID 27621083]; YPEL5 (BioGRID) [PMID 33961781]; ZCCHC10 (IntAct/BioGRID) [PMID 25416956]; ZCCHC8 (BioGRID) [PMID 33961781]; ZFYVE1 (IntAct/BioGRID) [PMID 28514442, 33961781].
KCTD6 interacts with ZMYND19 (BioGRID) [PMID 33961781].
KCTD6 is in a complex with CUL3 (CORUM) [PMID 25974686].